GO term: 2-hydroxy-1,4-benzoquinone reductase (NADH) activity
Species: Candida albicans SC5314
Database: Gene Ontology annotations
Description: Catalysis of the reaction: 2-hydroxy-1,4-benzoquinone + 2 H+ + NADH = benzene-1,2,4-triol + NAD+.
Identifier: GO:0050625
Synonyms: 2-hydroxy-1,4-benzoquinone reductase activity
Parent terms: is a oxidoreductase activity, acting on NAD(P)H, quinone or similar compound as acceptor
Aspect: molecular function
Evidence codes: NAS non-traceable author statement

Genes annotated directly (1):
- PST2 (Pst2p): enables, NAS PMID:15273122
